Curated Gene Ontology annotations of one organism
Evidence codes: ISS sequence or structural similarity

cytochrome-c oxidase activity (molecular function, GO:0004129)
- MT-CO2 (Cytochrome c oxidase subunit 2): enables, ISS; contributes to, ISS

mitochondrial inner membrane (cellular component, GO:0005743)
- MT-CYB (Cytochrome b): located in, ISS
- MT-CO2: located in, ISS

respiratory chain complex IV (cellular component, GO:0045277)
- MT-CO2: part of, ISS

Organism: Bubalus depressicornis
